Organism: Saccharomyces cerevisiae S288C
Source: Gene Ontology annotations
Aspect: biological process
Evidence codes: IBA biological aspect of ancestor

Genes annotated directly (1):
- TEM1 (Ras family GTPase TEM1): involved in, IBA

GO term: positive regulation of mitotic division septum assembly
Any process that activates or increases the frequency, rate or extent of mitotic division septum formation. Division septum formation is the assembly and arrangement of a septum that spans the plasma membrane interface between progeny cells following cytokinesis.
Identifier: GO:0140281
Synonyms: activation of division septum formation involved in mitotic cell cycle; activation of formation of division septum involved in mitotic cell cycle; activation of mitotic division septum assembly; activation of septin assembly and septum biosynthesis involved in mitotic cell cycle; activation of septin assembly and septum formation involved in mitotic cell cycle; positive regulation of division septum formation involved in mitotic cell cycle
Parent terms: is a positive regulation of division septum assembly; is a regulation of mitotic division septum assembly; is a positive regulation of mitotic cytokinetic process
Regulates: positively regulates mitotic division septum assembly
